Organism: Xenopus tropicalis
Source: Gene Ontology annotations
Aspect: biological process
Evidence codes: IBA biological aspect of ancestor

Genes annotated directly (1):
- dxo: involved in, IBA

GO term: NAD-cap decapping
Cleavage of the 5'-NAD-cap of an RNA. The NAD-cap is present at the 5'-end of some RNAs in both bacetria and eukaryotes. While it promotes RNA stability in bacteria, it promotes RNA decay in eukaryotes.
Identifier: GO:0110155
Parent terms: is a RNA decapping
